Organism: Homo sapiens
Source: ChEA3 tissue library, circulatory
Content: genes co-expressed with the factor in samples of this tissue

Co-expressed genes (300):
AP5B1, EHMT1, CAMSAP1, MCM3AP, ZBED4, ZBED1, RRP1B, PKN1, DIDO1, DGCR8, NOTCH1, BCAR1, BRPF1, LRRC8A, NPLOC4, CERK, ZNF71, CAPN15, POGK, EDC4, IP6K1, TRIM65, ZBTB40, RASA3, TIGD5,
REPIN1, PATZ1, EGFL7, CACTIN, AMBRA1, RNF40, GIT1, ZSCAN2, BCR, DHX30, RASIP1, EPHB2, TBC1D16, CDH5, TCF3, ZZEF1, FBXL19, SHROOM2, TTC38, STAB1, CDYL2, MTOR, MAP4K2, SCARF1, NFRKB,
DCHS1, PRDM10, CBX2, MEX3D, SCRIB, SIPA1, LYL1, EHD4, ZFP64, RBM15B, BRF1, ZBTB42, DHX8, RPTOR, ZNF74, GFOD2, STAT5B, ZNF496, FOXO3B, KLHL18, SMG5, GOLGA8H, ZNF48, TOP3B, CAD,
HPDL, PIAS4, ZNF205, ZNF282, USP19, FAM53B, CTNNA1, RNF31, SYNJ2, CLCN4, PARP12, EPHA2, CORO7, GUCD1, GAK, KDM3B, GTF3C1, DNAJC5, MDFI, CARD10, CBL, ZNF710, STYK1, ATXN7L3, HYAL2,
AEN, FBLIM1, PHRF1, TAL1, N4BP3, DIP2B, ZNF79, PARVB, FOXK2, MFNG, FES, PLCG1, GATAD2A, NR3C2, PPP1R26, ZNF646, CCAR2, ARMC5, GMEB2, ERC2, ZNF696, PLXNA2, MAP3K3, ZNF746, SPTBN2,
PRKD2, AARS2, INTS1, PPM1F, ZBTB39, HOXA1, USP22, SART3, ZCCHC18, SH3TC1, COL18A1, KCTD15, TGIF2, DOCK4, MYH9, TOR4A, PCDH1, CRACD, NUP98, E2F4, NAGS, ZNF512B, SH2D3C, FLNB, PWWP2B,
CDK17, CDC42BPB, ZNF792, ARHGEF1, YEATS2, GRIK4, SH2B3, CICP16, TLE1, TRRAP, SEMA6B, NSD2, DGKZ, NUP153, FRAT2, ZXDA, CAPN10, ZKSCAN2, DOCK9, FGD5, TDRD10, KDM1A, ACVRL1, CRAMP1, INTS5,
MAU2, SMCR8, FLII, MAPKBP1, NUP205, RHOB, PIEZO1, RTEL1, ELAC2, C6orf47, HGS, DOCK6, CSRNP2, GRK2, GRAP, TGFBRAP1, ATXN1L, RGS12, TBCD, EPHB4, SMURF2P1, AC093724.2, CDK9, PFAS, ADAM15,
DNM2, TAOK2, SNRK, PTK2, NADK, FNDC11, ZNF316, KCNG3, STRN4, DYNC1H1, WDFY4, EXOC2, QRICH2, CTBP1, ZC3H7B, CHFR, KIF13B, ARFGEF3, TRIM68, ANAPC1, POLG, NUMA1, CCDC88C, TATDN2P2, TTLL12,
CDK5R1, ATG2A, RPH3AL, FBXO28, LRRC14, ITPR3, MERTK, GPR161, LLGL1, PRRC2B, TAMALIN, TRIM27, HOXD3, FBXL14, MTCH1, TNFRSF10B, FSD1, ZNF276, GALE, KIFC3, STK35, NBEAL2, ETNK2, MFHAS1, GLDC,
ZMYND8, SH3RF3, AXIN1, MCAM, LMNB2, TXNDC5, TECPR1, LRSAM1, ZFYVE26, ECE1, TBC1D10B, INPP5E, TOP3A, ZFP92, DENND3, CNP, UPF1, CHRFAM7A, TXNRD2, TNFRSF10A, CTDP1, ALX1, C20orf204, TSPAN14, TIE1,
JOSD1, FCSK, TNIP2, RP11-331F4.4, LMTK2, ZNF609, CUL9, CTC1, HOXA6, ARHGEF28, HIP1R, QRICH1, MECOM, ZC3H4, THEM6, ZNF598, TNRC18P1, PGAM5, STX6, SEC14L1, RASSF2, ZNF324, SLC5A4, PKN3, MBD3

Transcription factor: KDM2B (lysine demethylase 2B)
